Organism: Xenopus tropicalis
Source: Gene Ontology annotations
Aspect: biological process
Evidence codes: IBA biological aspect of ancestor; IEA electronic annotation

Genes annotated directly (3):
- myo7a (myosin 7a): acts upstream of or within, IEA
- pax6l (paired box 6 like): acts upstream of or within, IEA | involved in, IBA
- fat4 (FAT atypical cadherin 4): acts upstream of or within, IEA

Genes annotated directly: involved in, IBA (18):
- atoh1 (atonal bHLH transcription factor 1)
- atoh7 (atonal bHLH transcription factor 7)
- bhlha15 (basic helix-loop-helix family member a15)
- bhlhe22 (basic helix-loop-helix family member e22)
- bhlhe23 (basic helix-loop-helix family member e23)
- neurod1 (neuronal differentiation 1)
- neurod2 (neuronal differentiation 2)
- neurod6 (neuronal differentiation 6)
- neurog1 (neurogenin 1)
- neurog2 (neurogenin 2)
- neurog3 (neurogenin 3)
- olig1 (oligodendrocyte transcription factor 1)
- olig2 (oligodendrocyte lineage transcription factor 2)
- olig3 (oligodendrocyte transcription factor 3)
- olig4 (oligodendrocyte transcription factor 4)
- pax5 (paired box 5)
- pax6 (paired box 6)
- pax8 (paired box 8)

Further genes annotated to more specific terms (145):
- agtpbp1 (ATP/GTP binding carboxypeptidase 1)
- angptl7 (angiopoietin like 7)
- bcor (BCL6 corepressor)
- bfsp1 (beaded filament structural protein 1)
- celsr2 (cadherin EGF LAG seven-pass G-type receptor 2)
- cep290 (centrosomal protein 290)
- chd7 (chromodomain helicase DNA binding protein 7)
- cldn19 (claudin 19)
- cnga3 (cyclic nucleotide gated channel alpha 3)
- crx (cone-rod homeobox)
- cryaa (crystallin alpha A)
- cryba1 (crystallin beta A1)
- cryba1.2 (crystallin beta A1 gene 2)
- cryba2 (crystallin beta A2)
- cryba4 (crystallin beta A4)
- crybb1 (crystallin beta B1)
- crybb2 (crystallin beta B2)
- crybb3 (crystallin beta B3)
- crybg3 (crystallin beta-gamma domain containing 3)
- cryga (crystallin gamma a gene 1)
- cryga.2 (crystallin gamma a gene 2)
- cryga.3 (crystallin gamma a gene 3)
- cryga.4 (crystallin gamma a gene 4)
- cryga.5 (crystallin gamma a gene 5)
- cryga.6 (crystallin gamma a gene 6)
- cryga.7 (crystallin gamma a gene 7)
- crygbl.2 (crystallin gamma B like gene 2)
- crygdl (crystallin gamma D like gene 1)
- crygdl.11 (crystallin gamma D like gene 11)
- crygdl.12 (crystallin gamma D like gene 12)
- crygdl.13 (crystallin gamma D like gene 13)
- crygdl.14 (crystallin gamma D like gene 14)
- crygdl.15 (crystallin gamma D like gene 15)
- crygdl.16 (crystallin gamma D like gene 16)
- crygdl.17 (crystallin gamma D like gene 17)
- crygdl.19 (crystallin gamma D like gene 19)
- crygdl.2 (crystallin gamma D like gene 2)
- crygdl.22 (crystallin gamma D like gene 22)
- crygdl.23 (crystallin gamma D like gene 23)
- crygdl.24 (crystallin gamma D like gene 24)
- crygdl.25 (crystallin gamma D like gene 25)
- crygdl.27 (crystallin gamma D like gene 27)
- crygdl.28 (crystallin gamma D like gene 28)
- crygdl.29 (crystallin gamma D like gene 29)
- crygdl.30 (crystallin gamma D like gene 30)
- crygdl.31 (crystallin gamma D like gene 31)
- crygdl.32 (crystallin gamma D like gene 32)
- crygdl.33 (crystallin gamma D like gene 33)
- crygdl.35 (crystallin gamma D like gene 35)
- crygdl.37 (crystallin gamma D like gene 37)
- crygdl.4 (crystallin gamma D like gene 4)
- crygdl.40 (crystallin gamma D like gene 40)
- crygdl.43 (crystallin gamma D like gene 43)
- crygdl.44 (crystallin gamma D like gene 44)
- crygdl.45 (crystallin gamma D like gene 45)
- crygdl.48 (crystallin gamma D like gene 48)
- crygdl.5 (crystallin gamma D like gene 5)
- crygdl.7 (crystallin gamma D like gene 7)
- crygdl.9 (crystallin gamma D like gene 9)
- crygdl2.2 (crystallin gamma D like 2 gene 2)
- crygn (crystallin gamma N)
- dcx (doublecortin)
- dll1 (delta-like 1)
- dzank1 (double zinc ribbon and ankyrin repeat domains 1)
- fzd4 (frizzled class receptor 4)
- hes4 (hes family bHLH transcription factor 4)
- ift122 (intraflagellar transport 122)
- ift88 (intraflagellar transport 88)
- jag1 (jagged 1)
- lama1 (laminin subunit alpha 1)
- LOC100490478 (gamma-crystallin-4)
- LOC100490647 (gamma-crystallin-4)
- LOC100490813 (gamma-crystallin-4)
- LOC100490987 (gamma-crystallin-4)
- LOC100492272 (gamma-crystallin-4-like)
- LOC101730653
- LOC101731166 (gamma-crystallin-4)
- LOC101731459 (gamma-crystallin-4)
- LOC101731560 (gamma-crystallin-4)
- LOC101731848 (gamma-crystallin-4)
- LOC108644466 (gamma-crystallin-4)
- LOC116406455 (gamma-crystallin-1-like)
- LOC116406474 (gamma-crystallin-1-like)
- LOC116406504 (gamma-crystallin-1-like)
- LOC116412008 (gamma-crystallin-1-like)
- LOC116412112 (gamma-crystallin-1-like)
- LOC116412113
- LOC116412118 (gamma-crystallin-1-like)
- LOC116412119 (gamma-crystallin-1-like)
- mab21l1 (mab-21-like 1)
- mab21l2 (mab-21-like 2)
- meis1 (Meis homeobox 1)
- meis2 (Meis homeobox 2)
- mfap2 (microfibril associated protein 2)
- mfap5 (microfibril associated protein 5)
- myo6 (myosin VI)
- nemp1 (nuclear envelope integral membrane protein 1)
- neurod4 (neuronal differentiation 4)
- nhs (NHS actin remodeling regulator)
- nkd1 (naked cuticle homolog 1)
- notch4 (notch 4)
- nyap2 (neuronal tyrosine-phosphorylated phosphoinositide-3-kinase adaptor 2)
- otop1 (otopetrin 1)
- otop1.2 (otopetrin-1 gene 2)
- pbx2 (pre-B-cell leukemia homeobox 2)
- pbx3 (pre-B-cell leukemia homeobox 3)
- pcdh15 (protocadherin-related 15)
- pde6a (phosphodiesterase 6A)
- pde6b (phosphodiesterase 6B)
- pdzd7 (PDZ domain containing 7)
- phactr4 (phosphatase and actin regulator 4)
- pi4kb (phosphatidylinositol 4-kinase, catalytic, beta)
- poc5 (POC5 centriolar protein)
- ppp2r3a (protein phosphatase 2 regulatory subunit B''alpha)
- prom1 (prominin 1)
- prox1 (prospero homeobox 1)
- pwwp2a (PWWP domain containing 2A)
- pwwp2b (PWWP domain containing 2B)
- rd3 (retinal degeneration 3, GUCY2D regulator)
- rdh13 (retinol dehydrogenase 13 (all-trans/9-cis))
- reep6 (receptor accessory protein 6)
- rp1l1 (retinitis pigmentosa 1 like 1)
- rpgrip1 (RPGR interacting protein 1)
- rpgrip1l (RPGRIP1-like)
- rs1 (retinoschisin 1)
- saxo6 (stabilizer of axonemal microtubules 6)
- shroom2 (shroom family member 2)
- six3 (SIX homeobox 3)
- six6 (SIX homeobox 6)
- sobp (sine oculis binding protein homolog)
- sox11 (SRY-box 11)
- sox12 (SRY-box 12)
- sox4 (SRY-box 4)
- sox9 (SRY-box 9)
- sparc (secreted protein, acidic, cysteine-rich (osteonectin))
- tdrd7 (tudor domain containing 7)
- tet3 (tet methylcytosine dioxygenase 3)
- tmem132e (transmembrane protein 132E)
- tmie (transmembrane inner ear)
- trrap (transformation/transcription domain-associated protein)
- ttc39c (tetratricopeptide repeat domain 39C)
- unc45b (unc-45 myosin chaperone B)
- ush1c (USH1 protein network component harmonin)
- whrn (whirlin)
- xirp1 (xin actin binding repeat containing 1)

GO term: sensory organ development
The process whose specific outcome is the progression of sensory organs over time, from its formation to the mature structure.
Identifier: GO:0007423
Synonyms: sense organ development
Parent terms: is a animal organ development
Child terms with annotated genes: eye development (131); ear development (17); neuromast development (2); otic vesicle development (1); sensory organ morphogenesis (39)
